# increased cellular sensitivity to ionizing radiation induced cell death

Organism: Mus musculus
Source: Mouse Genome Informatics, Mammalian Phenotype annotations of single-gene genotypes

increased incidence of cell death following exposure to ionizing radiation

Genes whose perturbation gives this phenotype (32):
- Apbb1 (amyloid beta precursor protein binding family B member 1): Apbb1<tm1Trus>/Apbb1<tm1Trus> PMID:17121854
- Atm (ataxia telangiectasia mutated): Atm<tm1Led>/Atm<tm1Led> PMID:11389091; Atm<tm1Mfl>/Atm<tm1Mfl> PMID:11389091
- Cyren (cell cycle regulator of NHEJ): Cyren<tm1.1(KOMP)Vlcg>/Cyren<tm1.1(KOMP)Vlcg> PMID:30017584
- Dclre1c (DNA cross-link repair 1C): Dclre1c<tm1Fwa>/Dclre1c<tm1Fwa> PMID:12504013; Dclre1c<tm2Mcow>/Dclre1c<tm2Mcow> PMID:15699179
- Fancd2 (Fanconi anemia, complementation group D2): Fancd2<em1Tzh>/Fancd2<em1Tzh> PMID:31078270
- Ing1 (inhibitor of growth family, member 1): Ing1<Gt(OST206270)Lex>/Ing1<Gt(OST206270)Lex> PMID:17332334
- Lig4 (ligase IV, DNA, ATP-dependent): Lig4<tm1Fwa>/Lig4<tm1Fwa> PMID:18854157
- Mc1r (melanocortin 1 receptor): Mc1r<e>/Mc1r<e> PMID:16988713
- Mdc1 (mediator of DNA damage checkpoint 1): Mdc1<Gt(OST441263)Lex>/Mdc1<Gt(OST441263)Lex> PMID:16427009
- Mdm2 (MDM2 proto-oncogene): Mdm2<tm1Bay>/Mdm2<tm1Mep> PMID:12509446
- Mre11a (MRE11A homolog A, double strand break repair nuclease): Mre11a<tm1Jpt>/Mre11a<tm1Jpt> PMID:14690604
- Mta1 (metastasis associated 1): Mta1<tm1Raku>/Mta1<tm1Raku> PMID:19805145
- Nbn (nibrin): Nbn<em3Jpt>/Nbn<em3Jpt> PMID:28076792; Nbn<em4Jpt>/Nbn<em4Jpt> PMID:28076792
- Paxip1 (PAX interacting (with transcription-activation domain) protein 1): Paxip1<tm1Gdr>/Paxip1<tm1Gdr> PMID:12588986
- Pml (promyelocytic leukemia): Pml<tm1.1Ews>/Pml<tm1.1Ews> PMID:29191918
- Prap1 (proline-rich acidic protein 1): Prap1<tm1Lex>/Prap1<tm1Lex> PMID:32629119
- Prkdc (protein kinase, DNA activated, catalytic polypeptide): Prkdc<tm1Fwa>/Prkdc<tm1Fwa> PMID:9768756; Prkdc<tm1.1Bpcc>/Prkdc<tm1.1Bpcc> PMID:21482716
- Rif1 (replication timing regulatory factor 1): Rif1<Gt(XT0278)Wtsi>/Rif1<Gt(XT0278)Wtsi> PMID:23333305
- Rnf126 (ring finger protein 126): Rnf126<tm1.1Bcgen>/Rnf126<tm1.1Bcgen> PMID:36563124
- Rnf168 (ring finger protein 168): Rnf168<Gt(156B6)Cmhd>/Rnf168<Gt(156B6)Cmhd> PMID:21552324; Rnf168<Gt(405F11)Cmhd>/Rnf168<Gt(405F11)Cmhd> PMID:21552324
- Rnf7 (ring finger protein 7): Rnf7<Gt(XE423)Byg>/Rnf7<Gt(XE423)Byg> PMID:20638939
- Scai (suppressor of cancer cell invasion): Scai<tm1b(EUCOMM)Hmgu>/Scai<tm1b(EUCOMM)Hmgu> PMID:27820601
- Sirt1 (sirtuin 1): Sirt1<tm1Fwa>/Sirt1<tm1Fwa> PMID:12960381
- Sirt6 (sirtuin 6): Sirt6<tm1Fwa>/Sirt6<tm1Fwa> PMID:16439206
- Smc1a (structural maintenance of chromosomes 1A): Smc1a<tm1Mbk>/Y PMID:15175241
- Trp53 (transformation related protein 53): Trp53<tm3Xu>/Trp53<tm3Xu> PMID:16943427; Trp53<tm1Tyj>/Trp53<tm1Tyj> PMID:17122775; Trp53<tm2.1Dgj>/Trp53<tm2.1Dgj> PMID:20587514
- Trp53bp1 (transformation related protein 53 binding protein 1): Trp53bp1<tm1Jc>/Trp53bp1<tm1Jc> PMID:12640136; Trp53bp1<tm1Jc>/Trp53bp1<tm1Jc> PMID:23254285
- Tsnax (translin-associated factor X): Tsnax<Gt(S21-6D1)Sor>/Tsnax<Gt(S21-6D1)Sor> PMID:26096928
- Tyr (tyrosinase): Tyr<c-2J>/Tyr<c-2J> PMID:16988713
- Usp4 (ubiquitin specific peptidase 4): Usp4<tm1Xilu>/Usp4<tm1Xilu> PMID:21522127
- Xrcc5 (X-ray repair complementing 5): Xrcc5<tm1Nus>/Xrcc5<tm1Nus> PMID:9294146
- Xrcc6 (X-ray repair cross complementing 6): Xrcc6<tm1Gcl>/Xrcc6<tm1Gcl> PMID:9294146

Further genes annotated to more specific terms (48):
Abraxas1, Akt1, Ang, Apex1, Apex2, Bad, Brca1, Ccng1, Cdc25a, Cdkn1a, Chd2, Cops6, Cradd, Crebbp, Ddias, Ddx39b, Eef1a2, Elavl1, Ercc3, Fen1, Hmgn1, Immt, Mcm8, Mcm9, Mcph1,
Mxd3, Nhej1, Ninj1, Parp14, Parp2, Pnp, Ptgs1, Rad50, Rad51, Rad54b, Rad54l, Rad9b, Rnf8, Sod2, Spindoc, Stat6, Swap70, Tigar, Trp73, Uimc1, Wee1, Xrcc2, Xrcc4

Identifier: MP:0004227
Synonyms: decreased cellular resistance to ionizing radiation; increased cellular susceptibility to ionizing radiation
Parent terms: is a increased sensitivity to induced cell death; is a increased cellular response to radiation
Child terms with annotated genes: increased cellular sensitivity to gamma-irradiation induced cell death (51); increased cellular sensitivity to X-ray irradiation induced cell death (5)
